Relations of Homo sapiens LHX5 in MSigDB transcription factor motif sets, through Pathway Commons

LHX5 has its expression controlled by AR; ATF6; ATP12A; CREB1; E2F1; E2F4; E4F1; FOXA2; FOXC1; FOXO1; FOXO4; HIF1A; HNF1A; IRF7; LEF1; RB1; TBP; TFDP1; VSX1; XBP1; ZEB1.